calcium,diacylglycerol-dependent serine/threonine kinase activity
Caenorhabditis elegans, Gene Ontology annotations

Calcium-dependent catalysis of the reaction: ATP + a protein = ADP + a phosphoprotein. This reaction is activated in the presence of diacylglycerol and calcium.

Identifier: GO:0004698
Synonyms: calcium-dependent PKC activity; conventional protein kinase C activity
Parent terms: is a diacylglycerol-dependent serine/threonine kinase activity; is a calcium-dependent protein serine/threonine kinase activity
Aspect: molecular function
Evidence codes: IDA direct assay

Genes annotated directly (1):
- pkc-2 (Protein kinase C;Protein kinase C-like 2): enables, IDA PMID:9045693
